# regulation of gene expression

Organism: Homo sapiens
Source: miEAA, miRPathDB GO Biological process mature

microRNAs (323):
hsa-let-7a-3p, hsa-let-7a-5p, hsa-let-7b-3p, hsa-let-7b-5p, hsa-let-7c-3p, hsa-let-7c-5p, hsa-let-7e-5p, hsa-let-7f-1-3p, hsa-let-7f-2-3p, hsa-miR-100-5p, hsa-miR-101-3p, hsa-miR-103a-3p, hsa-miR-106a-5p, hsa-miR-106b-3p, hsa-miR-106b-5p, hsa-miR-107, hsa-miR-10a-5p, hsa-miR-10b-5p, hsa-miR-1179, hsa-miR-1180-3p, hsa-miR-1181, hsa-miR-1185-1-3p, hsa-miR-1185-2-3p, hsa-miR-1207-5p, hsa-miR-1229-3p,
hsa-miR-1246, hsa-miR-1252-3p, hsa-miR-1255a, hsa-miR-1255b-5p, hsa-miR-1257, hsa-miR-125a-5p, hsa-miR-125b-5p, hsa-miR-126-3p, hsa-miR-126-5p, hsa-miR-1277-5p, hsa-miR-128-1-5p, hsa-miR-128-3p, hsa-miR-1296-5p, hsa-miR-130a-3p, hsa-miR-130b-3p, hsa-miR-133b, hsa-miR-1343-5p, hsa-miR-135a-5p, hsa-miR-138-5p, hsa-miR-139-5p, hsa-miR-140-5p, hsa-miR-141-3p, hsa-miR-143-3p, hsa-miR-144-3p, hsa-miR-145-5p,
hsa-miR-1468-3p, hsa-miR-146a-5p, hsa-miR-148a-3p, hsa-miR-149-5p, hsa-miR-152-3p, hsa-miR-153-3p, hsa-miR-155-5p, hsa-miR-15a-5p, hsa-miR-15b-5p, hsa-miR-16-5p, hsa-miR-17-3p, hsa-miR-17-5p, hsa-miR-181a-5p, hsa-miR-181b-5p, hsa-miR-181c-5p, hsa-miR-181d-5p, hsa-miR-182-5p, hsa-miR-183-5p, hsa-miR-184, hsa-miR-185-5p, hsa-miR-186-5p, hsa-miR-18a-5p, hsa-miR-190a-3p, hsa-miR-194-5p, hsa-miR-195-5p,
hsa-miR-196a-5p, hsa-miR-196b-5p, hsa-miR-198, hsa-miR-199a-3p, hsa-miR-199a-5p, hsa-miR-199b-5p, hsa-miR-19a-3p, hsa-miR-19b-3p, hsa-miR-200a-3p, hsa-miR-200a-5p, hsa-miR-200b-3p, hsa-miR-200b-5p, hsa-miR-200c-3p, hsa-miR-202-3p, hsa-miR-203a-3p, hsa-miR-203a-5p, hsa-miR-204-5p, hsa-miR-205-5p, hsa-miR-2054, hsa-miR-206, hsa-miR-20a-5p, hsa-miR-20b-5p, hsa-miR-21-5p, hsa-miR-210-3p, hsa-miR-2110,
hsa-miR-212-3p, hsa-miR-214-3p, hsa-miR-218-5p, hsa-miR-219a-5p, hsa-miR-22-3p, hsa-miR-221-3p, hsa-miR-222-3p, hsa-miR-223-3p, hsa-miR-224-5p, hsa-miR-2277-5p, hsa-miR-23a-3p, hsa-miR-23b-3p, hsa-miR-24-3p, hsa-miR-25-3p, hsa-miR-26a-5p, hsa-miR-27a-3p, hsa-miR-27b-3p, hsa-miR-296-3p, hsa-miR-29a-3p, hsa-miR-29b-3p, hsa-miR-29c-3p, hsa-miR-300, hsa-miR-301a-3p, hsa-miR-301a-5p, hsa-miR-301b-3p,
hsa-miR-302a-5p, hsa-miR-3065-5p, hsa-miR-30a-5p, hsa-miR-30b-5p, hsa-miR-30c-5p, hsa-miR-30d-5p, hsa-miR-30e-5p, hsa-miR-31-3p, hsa-miR-31-5p, hsa-miR-3150a-3p, hsa-miR-3153, hsa-miR-3175, hsa-miR-3191-5p, hsa-miR-32-5p, hsa-miR-320c, hsa-miR-324-3p, hsa-miR-324-5p, hsa-miR-329-5p, hsa-miR-331-3p, hsa-miR-339-3p, hsa-miR-33a-5p, hsa-miR-33b-5p, hsa-miR-342-3p, hsa-miR-34a-3p, hsa-miR-34a-5p,
hsa-miR-34b-5p, hsa-miR-34c-3p, hsa-miR-34c-5p, hsa-miR-3606-3p, hsa-miR-3609, hsa-miR-361-5p, hsa-miR-363-3p, hsa-miR-3666, hsa-miR-367-3p, hsa-miR-3680-3p, hsa-miR-3692-3p, hsa-miR-376a-3p, hsa-miR-376b-3p, hsa-miR-376c-3p, hsa-miR-378a-3p, hsa-miR-381-3p, hsa-miR-3925-3p, hsa-miR-3973, hsa-miR-410-3p, hsa-miR-421, hsa-miR-422a, hsa-miR-423-3p, hsa-miR-423-5p, hsa-miR-424-5p, hsa-miR-425-3p,
hsa-miR-425-5p, hsa-miR-4256, hsa-miR-4262, hsa-miR-4278, hsa-miR-429, hsa-miR-4295, hsa-miR-4302, hsa-miR-4305, hsa-miR-4325, hsa-miR-4328, hsa-miR-4447, hsa-miR-4464, hsa-miR-4467, hsa-miR-4472, hsa-miR-449a, hsa-miR-450b-5p, hsa-miR-452-5p, hsa-miR-454-3p, hsa-miR-4666a-3p, hsa-miR-4693-5p, hsa-miR-4712-5p, hsa-miR-4720-3p, hsa-miR-4741, hsa-miR-4748, hsa-miR-4762-5p,
hsa-miR-4763-3p, hsa-miR-4768-5p, hsa-miR-4795-3p, hsa-miR-4804-3p, hsa-miR-484, hsa-miR-486-3p, hsa-miR-488-5p, hsa-miR-490-5p, hsa-miR-491-5p, hsa-miR-493-3p, hsa-miR-494-3p, hsa-miR-495-3p, hsa-miR-497-5p, hsa-miR-5007-3p, hsa-miR-5011-5p, hsa-miR-503-5p, hsa-miR-505-3p, hsa-miR-505-5p, hsa-miR-507, hsa-miR-513a-3p, hsa-miR-513c-3p, hsa-miR-518c-3p, hsa-miR-519a-3p, hsa-miR-519b-3p, hsa-miR-519c-3p,
hsa-miR-519d-3p, hsa-miR-520d-5p, hsa-miR-524-5p, hsa-miR-539-5p, hsa-miR-541-5p, hsa-miR-543, hsa-miR-548aa, hsa-miR-548ac, hsa-miR-548ae-3p, hsa-miR-548ah-3p, hsa-miR-548ah-5p, hsa-miR-548aj-3p, hsa-miR-548am-3p, hsa-miR-548ap-3p, hsa-miR-548aq-3p, hsa-miR-548at-3p, hsa-miR-548at-5p, hsa-miR-548aw, hsa-miR-548ay-3p, hsa-miR-548az-5p, hsa-miR-548c-3p, hsa-miR-548d-3p, hsa-miR-548e-5p, hsa-miR-548j-3p, hsa-miR-548l,
hsa-miR-548n, hsa-miR-548t-3p, hsa-miR-548t-5p, hsa-miR-548x-3p, hsa-miR-557, hsa-miR-561-3p, hsa-miR-5681a, hsa-miR-5681b, hsa-miR-5688, hsa-miR-5692a, hsa-miR-582-5p, hsa-miR-604, hsa-miR-605-3p, hsa-miR-607, hsa-miR-6074, hsa-miR-6076, hsa-miR-6083, hsa-miR-615-3p, hsa-miR-619-3p, hsa-miR-624-3p, hsa-miR-638, hsa-miR-646, hsa-miR-647, hsa-miR-6512-5p, hsa-miR-652-3p,
hsa-miR-656-3p, hsa-miR-664a-3p, hsa-miR-671-5p, hsa-miR-6732-5p, hsa-miR-6733-5p, hsa-miR-6739-5p, hsa-miR-6763-5p, hsa-miR-6766-5p, hsa-miR-6777-5p, hsa-miR-6789-5p, hsa-miR-6797-3p, hsa-miR-6800-5p, hsa-miR-6809-3p, hsa-miR-6820-5p, hsa-miR-6824-5p, hsa-miR-6825-5p, hsa-miR-6826-5p, hsa-miR-6833-3p, hsa-miR-6835-3p, hsa-miR-6838-5p, hsa-miR-6878-5p, hsa-miR-6885-5p, hsa-miR-6889-5p, hsa-miR-7-1-3p, hsa-miR-708-5p,
hsa-miR-7159-5p, hsa-miR-744-5p, hsa-miR-766-3p, hsa-miR-770-5p, hsa-miR-8076, hsa-miR-877-3p, hsa-miR-877-5p, hsa-miR-889-3p, hsa-miR-892b, hsa-miR-9-3p, hsa-miR-9-5p, hsa-miR-92a-1-5p, hsa-miR-92a-2-5p, hsa-miR-92a-3p, hsa-miR-92b-3p, hsa-miR-93-5p, hsa-miR-935, hsa-miR-939-5p, hsa-miR-95-5p, hsa-miR-96-5p, hsa-miR-98-3p, hsa-miR-98-5p, hsa-miR-99a-5p
